threonine-tRNA ligase activity
Gallus gallus, Gene Ontology annotations

Catalysis of the reaction: ATP + L-threonine + tRNA(Thr) = AMP + diphosphate + L-threonyl-tRNA(Thr).

Identifier: GO:0004829
Synonyms: threonyl-tRNA synthetase activity
Parent terms: is a aminoacyl-tRNA ligase activity
Aspect: molecular function
Evidence codes: IBA biological aspect of ancestor; IEA electronic annotation

Genes annotated directly (3):
- TARS (threonyl-tRNA synthetase): enables, IEA; IBA
- TARSL2 (threonyl-tRNA synthetase like 2): enables, IEA; IBA
- TARS2 (threonyl-tRNA synthetase 2, mitochondrial (putative)): enables, IEA; IBA
